# peroxisome fission

Organism: Dictyostelium discoideum
Source: Gene Ontology annotations
Aspect: biological process
Evidence codes: IBA biological aspect of ancestor; IEA electronic annotation

The division of a mature peroxisome within a cell to form two or more separate peroxisome compartments.

Genes annotated directly (5):
- dymB (dynamin B): involved in, IBA
- dymA (dynamin like protein): involved in, IBA
- DDB_G0280367 (hypothetical protein): involved in, IBA
- DDB_G0276913 (hypothetical protein): involved in, IEA; IBA
- pex11 (peroxin 11): involved in, IEA; IBA

Identifier: GO:0016559
Synonyms: peroxisome division; peroxisome proliferation
Parent terms: is a organelle fission; part of peroxisome organization
